GO term: microsatellite binding
Species: Schizosaccharomyces pombe
Database: Gene Ontology annotations
Description: Binding to a microsatellite, a repeat_region in DNA containing repeat units (2 to 4 base pairs) that is repeated multiple times in tandem.
Identifier: GO:0035939
Synonyms: microsatellite DNA binding; variable number tandem repeat binding; VNTR binding
Parent terms: is a satellite DNA binding
Aspect: molecular function
Evidence codes: IDA direct assay

Genes annotated directly (1):
- tsn1 (translin): enables, IDA PMID:20081200
